NFE2 (human)
Homo sapiens, Enrichr library TRANSFAC and JASPAR PWMs

Set type: genes with a predicted binding motif of a transcription factor near the promoter
Resource: http://jaspar.genereg.net/html/DOWNLOAD/

Genes (2681):
VIP, CD248, KRTDAP, BACC1, ZNRF3, ISCA1, C1RL, NECAB3, ZNF2, XDH, NOTUM, ANXA7, MSRB1, DMRT2, SPATA31A6, CNFN, ANGPTL6, YIF1B, POLR1C, ZNF219, MRPL49, CHMP2A, LLGL1, SMARCA1, ACSS1,
ABCC3, PACSIN3, ARHGEF25, NR3C1, GDI1, NLRC4, ANKRD20A2P, IL17REL, RETREG2, MRPS17, LIMA1, MROH5, TRADD, CDAN1, FAAP100, GATA2, SHTN1, MTO1, IL23A, DHRS1, PAK6-AS1, TINAGL1, DENND2B, FIP1L1, TNFRSF13C,
TXNRD1, FBLN2, ANKK1, LHPP, GLYATL1, RIPOR2, EIF4G1, ENTPD2, SPRR2D, EPHA4, MAP1LC3C, IFT25, PSG8, CCDC136, RPS6KA4, PGM3, CLDN14, RCVRN, SEMA4D, BAHD1, CELF6, PTPRN2, ENOSF1, CD1D, ZNF385A,
SIRPA, COL25A1, OCRL, RARRES1, NLRP10, TC2N, PBK, VASN, TMPRSS13, SLC23A2, DENND1C, GPR26, ANXA6, LRTOMT, IL10RA, SRRM2, AK5, ABI2, INTS9, SHISA5, COBL, CCDC146, NXF2, TPT1, MTMR2,
KIT, KCNIP4, MMP28, WDR49, COMT, TMPRSS4, NKAIN2, TRPT1, PYCR2, WRAP53, ANGPTL2, TENT5D, ARHGAP36, SCOC, HFE, PILRA, CREM, SH3BP2, BTF3L4, TRIM55, RSPO1, SLC8A2, KLHDC7B, RNF212, TUSC3,
DDIT3, ARRDC1, ACADVL, MARK1, IGF2, SFT2D1, EPB41, GNB1, EGR2, CD36, PSAPL1, CFAP68, LTA4H, ATP6V1G3, S1PR4, SLC44A4, TRABD, CFAP61, SLC38A3, SLC26A9, MX2, NOL4, SPAG9, ZNF704, ZMYND8,
PLPBP, NPC1L1, TVP23C, PTGER1, PASD1, SFN, ADAR, EPOP, MALT1, SCUBE1, TMEM97, ADGRF3, STIM2, PGAP6, ARL2BP, PEAK3, MROH6, PLA2G12A, GALT, SLC1A5, ARPC1A, TNNI2, CTRB1, JAZF1, PPP2R5A,
CLEC11A, TMEM108, CAPZA1, LMNA, MAL, HS3ST5, CLCF1, NPIPB3, VAV2, FLG, ZBED1, PTGIS, SLC2A9, PYGM, TTLL7, SLC12A8, VPS37D, PAIP1, MOGAT3, IL31RA, ADCK5, MRGPRF, MMP9, NHLH1, FPR3,
CITED2, IMPG1, IFNA14, MDK, BTBD1, CHD7, FABP6, PIP4K2A, HTT, PCDH1, CA7, BAIAP2L1, IL20RB, SLC67A1, CDY1B, SLC15A3, PRR14, CTNND2, CD47, KDM4C, SOX2, SPMIP5, DYNLT4, WWC1, KRT15,
LCE5A, NPHP3, KIF19, NPY4R, CCDC124, PRAMEF12, GPR3, LY6D, WNT10B, MYH6, RPL8, TBC1D9B, SNCG, PHLDA2, FBH1, EFNA4, TNNT3, OBP2A, GAL3ST1, POP7, CAMTA2, NEDD4L, INTS13, DHX38, CYP3A7,
SLFNL1, SAPCD1, HRCT1, ATP11A, TPM4, VGF, SRRM5, EMX2, DEFB121, POTEE, TSC22D1, GPR137, PLA2G10, SGMS1, ITM2C, TREH, M1AP, GHRL, BRCC3, UGP2, SCARA3, POU5F2, BACE2, CSNK2B, PLEKHA4,
PTP4A2, AHSA2P, PSTPIP2, ELFN2, RAB37, OXT, MYG1, FDX2, ISLR, HSF4, DOK7, NFKBID, TMEM51, AMIGO3, SLC7A7, AHNAK2, NOXO1, DBN1, DGCR6L, ABLIM3, LRRC46, ECEL1, SH2D4B, MSANTD2, C2CD2,
AXL, CORO2B, SH2D3C, MEOX1, FSCN2, S100P, PTPA, NLRC3, LPAR6, SH2D6, NPAS1, RILPL2, SIM2, WNT3A, WBP4, PDIA2, ANKRD55, MARCHF4, AK4, TPR, SLC16A3, PCDH11X, ZDHHC8, NSMF, ASAH2B,
MYO6, ANTXR1, NF1, F10, BLVRA, ODF2L, HDAC10, ADSS1, RASA1, GAS6, RAP1GAP2, SCYL1, B4GALT4, PLEKHF1, HORMAD2, COCH, GABARAP, AP5B1, TMEM119, B3GNT3, GALR3, TLCD1, TRPM2, CDC45, MAGEA4,
ZNF185, TMEM205, ROBO4, SPTBN5, CDCP1, EML3, PPOX, CRTC3, MKS1, PCIF1, NEXMIF, CNR1, RSPH1, H2BC26, TKFC, TIRAP, SOX10, SP1, IL11RA, SGTB, EFR3B, INPPL1, GALNT16, LIN54, ITGB2,
OBSL1, LENG1, NDRG4, TCEAL1, ADAMTS10, KAZN, ZNF827, LCN10, TTC9B, CDHR2, SLC7A3, FLVCR2, IKBKG, BGLAP, CTRB2, TIPARP, PNPO, FFAR1, CUEDC1, RGL1, PRSS36, PLEKHA6, MRPL33, LRRC17, MYDGF,
OPRL1, TMEM86B, ARL4C, COL4A1, PLCB4, B3GAT1, STK32C, PRKD2, ZNF581, DBH, DNAJC9, SMOX, BAIAP3, RDH12, NTN3, PNMT, SYT8, NMUR1, MRPS30, PTP4A3, TECR, COX6B2, HRH2, GREM1, SLC8A3,
SLC9A5, CNBD2, HMGA1, ACTB, MRPL58, KCNJ4, ENO3, ARHGAP29, LTC4S, TPM3, ZNF592, BHLHA15, RUNX3, UGT2B4, WDR45B, ST8SIA2, SNX1, NBPF4, FBXW5, UMOD, BRPF1, GNB3, TRIM39, SARDH, DCLK1,
ANGEL1, NCAPG2, LMAN1L, CPNE7, METTL5, IGFBP2, BCAP31, LBX1, IP6K2, TACC2, SULT1A1, MYPN, MRPS11, FTL, SULT2B1, SLC7A8, SLC13A4, RAB1B, MX1, CAPS, P2RX5, SUPT3H, GAPDH, IL16, RIGI,
EIF1AD, AMIGO2, ACBD4, EXOC3, VCX2, DNAJB1, APBA1, IP6K3, SLC9A3, LIN7B, VSX2, CSH1, XPNPEP3, NFIA, VPS35L, C1QTNF1, DYNC1H1, NEU1, GPC1, GPS1, CHST8, TCEAL7, ARHGEF2, TNFAIP3, NXF1,
TM7SF2, SPMIP4, MTMR12, FAM120B, THADA, RASD2, SMIM14, PPIL2, ZNF467, APOBEC3B, PNMA3, ACTN1, ZNF513, ADAMTSL3, RPS20, NYNRIN, LYPD6B, HMX2, ROM1, IL2, C12orf71, KIF2C, CELF4, HGFAC, ZNF461,
AKTIP, NTNG2, BTBD19, RHEX, COL2A1, PLA2G15, CCDC144A, ZNF493, NAT14, ENO1, QPCT, TEF, HCN2, SLC40A1, RRP9, PCDH11Y, MYOM3, TMEM74B, SLC43A3, BEND7, BHLHE40, KRT76, WNK4, PIR, RANGRF,
CAPN2, MAP6, RAB29, PLPP4, NLRP12, LRRC1, ACTRT2, HTR1E, MFNG, RSPO4, PCID2, APOBEC1, ACAA1, TSPO2, SCRIB, PARP16, DEF8, RTN1, APOBEC4, RBM47, LTB4R, ALS2CL, NUPR1, LSP1, GCSAM,
TTYH1, XAB2, COL16A1, FAM86B1, DMKN, IQCH, RIMBP3B, GPR55, ANKRD53, GDF2, RBP5, SNX10, SDE2, SHC3, ATG101, ADPRS, CMTM1, SACK1E, CBFA2T3, CD300C, RING1, STAT6, KALRN, PFKFB3, SLC75A1,
LGALS7, GOLGA5, GPR132, CAMKK2, ID3, JAKMIP1, SLC39A2, ALPL, SMAP2, KLF10, TEAD3, BOLL, BAD, CADM4, CDH12, GLO1, NRDC, AKT1, WSCD1, LINS1, ATP5ME, CEACAM20, SNAPC4, OR2C3, HR,
AGGF1, SLC12A6, CLEC18A, HSPA1L, LRAT, CNTFR, BARX1, PPP2R2C, PIGX, SLC6A6, INSYN2B, WHR1, TRIP6, OR52B4, ZNF850, HMBS, PANX1, BCL9L, OBSCN, SLC25A34, PCDH12, DUSP5, ADAMTS4, VAT1, HYAL2,
C8orf58, HPS1, MAFG, YAP1, ANKRD39, C1orf94, CATSPERZ, NUDT21, LOC55908, RHBDD2, VEPH1, AIP, GSTK1, KHNYN, UBD, VN1R2, C6orf47, ITGAD, SPEG, FA2H, MPST, GUCA1B, SYNE4, C8G, PRR35,
ACHE, CST8, EPHB2, ANLN, RRAS2, SLC45A4, PLPP7, LRFN4, BSG, CDHR4, PEX5, VWA3A, TTR, AGAP11, PLIN3, MAMLD1, PSG5, CWH43, FBXO3, MT4, MAP3K10, ZNF32, LINC01588, RASSF5, TIMMDC1,
NFIC, RNLS, MYRF, ST3GAL3, CELSR2, MBD6, HTR3A, GPR20, GPRASP3, FBXL6, P2RY12, ZBTB7B, ZFAT, MMP23B, EEF1A2, RAB40C, ERF, KCND3, TMEM150C, P2RX6, CEACAM4, SMARCE1, CD79B, RASSF4, DSTN,
GGT5, C5orf58, TPRX1, ARK2N, DGKB, EEF2KMT, MYCL, RREB1, GEMIN7, ZNF761, CBLN3, EVPLL, GRM7, BAMBI, PFKFB2, RASGRF1, FSTL3, ABHD5, SLC12A1, TLE6, HAPLN1, ICE2, TGM5, SFTPA2, FAAP20,
SLC16A7, FCGR3B, TSFM, DENND1A, LGALS13, HGD, HSPBP1, SEPTIN5, AGPAT2, JPH3, ZNF43, TSPAN19, DNAH8, RAD17, B4GALT2, SF3A3, NRK, PLEC, CHAT, FXYD6, TRPC5, EFNA1, ZNF182, SNAP29, YJEFN3,
GAREM2, ZNF718, IGF2BP2, ISM2, PIGV, CERK, DOCK5, VSIG2, SH3RF2, KANK3, MYH7, KREMEN2, PLPP2, SYK, ABHD14A, EMILIN3, RPL29, HECTD1, EGR1, ASTN2, ACSL5, SEC14L1, CYP4V2, COL1A1, STRA6,
INO80, UQCRC2, CTSO, KRT32, ACRV1, EOLA1, UNC5B, MOB3C, SLC6A19, ZMIZ2, U2AF2, SLC27A5, CRYBB1, NPW, CMPK2, TRIOBP, FAM174A, FASN, EDDM3A, ATP5PB, RALB, RORC, LIPF, NMI, CHKB,
GPANK1, PTK6, MBOAT4, FMO5, ASIC4, AHCY, TBC1D26, TRAPPC5, CST2, NANOS3, OPTN, CDH26, PLCL1, DGCR6, PALLD, RHOQ, CDHR5, WNT3, PSG4, CFAP410, TBC1D10A, CFAP96, KLK12, ZNF20, SON,
CDA, SACK1H, WNT10A, LDLRAD1, RNF151, SPTBN2, FGFBP2, TAS1R1, UBE2J2, HOXC6, OTUB2, CA3, SLC4A1, DAOA, INMT, MAB21L3, HDDC3, FAM47C, KLF12, C1QTNF4, LFNG, TPD52L1, NTRK1, FBXO32, SYVN1,
HIRA, LYPD4, IL1RN, CAMKK1, PPP4R1, CEP78, ZNF566, NOG, SPRN, GPSM1, SLC22A8, THOC6, BAP1, TXNDC8, MCM4, EBF4, SPINK9, CCDC22, HAP1, FCGR3A, TEX35, DLG4, GPC4, DNASE1L2, NLGN2,
CHID1, SMAD3, TLE1, CAVIN1, DDR2, SPRED3, BAG4, SCAMP3, TRPM4, MYOZ3, KRTAP4-2, UNC93B1, ARAP2, NOS3, MEF2B, CCR1, PPM1M, PER2, INHA, TLX2, POLR2E, ATXN3, SLC30A2, IL4, CHST1,
MBOAT2, ACSL1, H2BC8, STMN4, HTRA1, CDYL, GPRASP1, CACNA2D1, IRF2BP2, C11orf87, CCNJL, ZFTRAF1, RBM48, LIMCH1, ADAMTS2, CD19, PAX8, CPNE2, TLR5, SELENOO, OPN4, KCNE3, ZDHHC16, DEGS2, TRPV6,
ZBTB21, SPIB, ACVR1, TNRC6B, NKD2, SBSN, C1QC, PLAGL2, RAPGEF6, KLHL21, PDGFA, TRIM72, ZKSCAN7, TNIP3, XAGE3, BICDL1, TUBB6, KIF9, SLC2A4RG, GHRH, KRT6C, PITX1, RGS2, NLRP3, TRIM63,
ADGRB1, NT5C1B-RDH14, FAM178B, RIN1, HSPA1B, SMIM24, FAM221B, CNR2, ING2, ITPKC, GPX7, ANAPC4, F8, SDSL, DOK4, ITPK1, CHRFAM7A, PRICKLE1, SLC19A3, MARCHF2, OPRPN, ENG, TBC1D28, LINGO3, RARG,
GJB4, CFAP251, KRT83, DDX31, C1QTNF8, SMAD7, KATNAL1, TMEM88, CD1C, PFN1, MID1IP1, NTN5, LCAT, TBX5, PRKACA, SLC24A3, TM9SF1, MYL12B, LLGL2, MRPL2, PRIMA1, TRIM9, MAP6D1, CLDN18, PSG2,
TXNRD3, SERINC2, INTU, GPRC5B, CXCL2, PGAM5, SYNC, LINC02908, KCNH5, RBM44, GTF2IRD1, CSMD2, PEPD, SPATA32, THEM6, GPN3, TUB, PDPR, CHCHD10, EXOG, ELAPOR1, TMEM179B, CDK13, PLAU, SDCBP2,
ABCA4, USP4, RAB6B, SEPTIN4, TRIM59, AGBL1, OAZ3, PITPNM3, SSH3, ANGPT1, STAT4, TUBB3, FUT6, CAMK2B, SPOCK1, STAB1, MC4R, COL20A1, CRIP2, TMCO4, CMTM2, TAS2R38, KCNH2, COL13A1, EXD3,
SLC25A25, TEX101, GALNT5, EHBP1L1, CXCL1, ADCY2, HMBOX1, TLCD3B, LYZL6, AVPR2, LTBP3, IL4I1, RHO, SP3, CNOT11, PKMYT1, ZNF511, ZNF365, CHEK1, PAWR, TMEM54, GOLT1B, LNX2, TTPA, SLC50A1,
KANSL3, KLHL31, CCDC13, MYBPC2, PEMT, LASP1, TMEM40, AP5S1, NEURL4, NEFH, AMT, ADGRG2, MFAP2, EVC2, GMFG, ANKRD30A, ZHX2, DHRS7B, MAMSTR, SP110, MCF2L2, ZNF701, CHRNA9, GASK1A, UQCRQ,
MUC6, SLC27A2, CLEC18C, RNF125, EPS15L1, UCKL1, NCR2, UBA1, GPR37L1, PKP3, CACNG5, TMEM132A, SYS1, TUBB2B, NCAPG, ISYNA1, HSPB9, GLIS2, CRISP2, COMMD6, C1orf174, MIDN, PARN, RRM2, SHKBP1,
EPHA1, APOBEC3C, KLHL40, SPRR1A, BMP8A, RYR3, TBC1D1, MAGEB2, CIAO3, SPINK4, SLC39A4, BPTF, SRCIN1, RAP2B, KIRREL1, ETFDH, CRYBB2, ARHGAP20, FCGR2A, ZBTB16, SYMPK, MBNL1, EPHB1, NR2E3, YOD1,
TBC1D24, UNC45A, TGM1, ZNF117, CRKL, DDX54, ADAMTS17, SH3RF1, TMX4, CLK3, AQP1, TRMT61A, ACTC1, LBP, MED12L, INS-IGF2, PYY, PLD5, ANKRD2, GDF1, SLC13A3, SORCS1, DISP1, EGLN2, TMEM9,
PTGES, RAB22A, WDR5B, TXNDC12, FADD, UCN2, ATP6V0A4, ARPIN, QPCTL, PROSER3, ZBTB12, ANKRD16, DEFA1B, MAP1LC3A, STK39, AIFM3, MFSD2A, PML, SLC33A2, TSHZ3, ARFRP1, WDR5, POTEA, TSPOAP1, RRAGA,
GSTM4, YTHDF1, SFXN5, WDR38, GAST, NME2, NPHP4, B3GALNT1, CCDC154, SLC3A2, NPB, IDH1, FAM9B, ARF5, LRP5, SLC25A29, SDF2, SLC24A4, ATP1A2, ANKRD20A1, SYNJ2, CYP4F3, GPR88, SLC22A13, HSPA6,
TBL1XR1, SEPHS1, TTC7A, C14ORF184, MXRA8, CARS1, NR0B2, GJB7, SSBP4, ANK3, SPPL2C, PMVK, GAS8-AS1, CTU2, SEMA6C, BPGM, SLC66A2, ZGLP1, PRKG1, SLCO2B1, PDXK, LCK, S100A2, PATZ1, MIEF2,
PRKCI, CTSZ, ADPRHL1, VAMP2, SMC1B, UMODL1, VWCE, SLC27A3, HIPK1, CNTNAP4, KRT80, SQSTM1, APBA2, SERP2, PDLIM2, WWOX, KIF1A, MGAT3, F3, YBX2, IFT88, NR4A1, IL3, TEDC1, ANTKMT,
ODAD2, PWWP2B, MYO9B, AP3B2, PDE2A, GPR35, CDK3, ZNF83, CNN1, TSSC4, GPIHBP1, SOCS3, BBS4, UBTD1, ENPP7, PDZD7, TMIGD2, PDX1, SUPT5H, CFAP90, TRRAP, ADAMTS8, ADGRA1, PRB4, TANK,
LYG2, MAPKAPK2, ZNF286A, PIWIL1, ASPRV1, TIMM29, FAM20B, ZFYVE28, EXOC2, FBRS, ZSCAN1, SOX7, SULT1A4, DNASE1, MYO7A, C1orf116, USP51, MYL7, ERC2, CORT, WFDC12, ACOT11, ABCB4, DCAF12L1, GFER,
IQCJ-SCHIP1, LRRC34, PLCL2, LPXN, WDR59, TALDO1, PTGDS, CAPN8, PRKCSH, DIDO1, FASLG, RNF4, DDX25, PIGP, H2AC16, RAD21L1, SLC35G3, PAN3, ATP2B2, TMEM151A, ARF1, TTLL10, ARHGAP24, MTUS1, MAGOH,
WDR18, VRK2, SERPINE2, NCS1, LGALS14, TYMP, MDC1, NUBPL, BRI3BP, FKBP6, MUC1, CAMK2N1, BIK, NEK6, HRC, TRAPPC2L, HPCAL4, AMACR, PPARGC1B, PRTN3, ST3GAL4, GJB5, ZSWIM7, DNAAF19, TMEM184C,
SEMA3F, HINT2, LAX1, GGN, GART, VPREB1, LOXHD1, ZEB1, TMEM187, TSPYL2, ZNF92, GLIPR1L2, PNPLA7, CLTCL1, TEX36, YBX1, CA6, CENPN, SPDYE1, CCR2, STKLD1, SLC26A5, PGLYRP4, DAXX, ACOT7,
SURF2, WIPF1, ATG16L2, LAG3, SLC2A10, CFAP46, PNPLA6, ADNP, JMJD8, FSTL4, WDR3, AIRE, TMEM92, PLK2, SLC12A3, DKK1, PI4K2B, TESMIN, DIRAS1, SARS2, MAPKAPK3, GALNT2, DAP, KLHL41, FGF11,
CCNL1, TPRA1, BCOR, CARD8, TGFBI, GSTO1, HSD3B7, SFTPC, STRA13, CBR1, SCGB2B2, KCNK4, CCNL2, PITPNM1, ERBB3, RTP1, TMEM91, PGLYRP2, CRHR2, GGT1, TPSAB1, NEURL1, PPIF, SHISA9, TAF11,
BICD1, BAG3, MYOM2, ADCK1, PRR22, LINC02870, DDX3X, MSANTD1, SHPK, TRIM37, GALP, ZFHX2, LRP1, SELENOT, PPCS, ARHGEF12, ST6GAL2, ZBTB40, SLC11A2, FCRLA, DRD1, TRAPPC14, SAP130, BCAS4, NBL1,
KCTD4, POGLUT2, GAK, RAB3IP, DELE1, LAMA3, TRAPPC8, NGB, FAP, GATA3, SORBS2, PDCD1, GLI2, LRRC4C, CLU, VGLL2, CYB561, CD177, GMPPB, ARHGAP4, EML2, FGF5, FXYD5, COQ8B, HK2,
ZSCAN30, TTC31, INO80E, RAB4B, STPG3, RPL23A, LOC441869, DNAH14, KRTAP11-1, MUC2, LMTK1, MAP7D1, TRAF3, NIPA2, ALG11, NCF1, MRPL14, ZNF304, GPR162, LCN15, EZR, NEBL, TPSD1, GYPB, ADGRG1,
ACTR6, FAM24B, DDX4, SLC35A2, ITIH5, MAGEE2, DOK3, GRB7, SLC22A17, MRPS23, MORN1, PI4KA, SLC39A14, MATK, USP9X, STARD8, RECQL4, RPS21, CNOT12, AKR7A2, EPS8L2, DNMT3L, MIF4GD, ENTPD1, RAPSN,
CAT, ACIN1, N4BP3, PYGB, RGS5, NINJ1, LOC643596, NSUN5, CEBPB, PIK3R5, LCN8, GSDMD, FAM184B, IKZF5, ABTB1, STON1-GTF2A1L, TUBGCP2, TLK2, RAMP1, AWAT1, KCNJ5-AS1, FPR2, COMP, HES6, SLC25A47,
MRPS6, ACD, UBTF, ELP2, CDKN1A, LGALS7B, DPEP1, VWA1, TBC1D14, GPR19, NCAPH2, COX11, UBE2L6, SSX2IP, TSPAN5, PRRT2, ZNF479, RAB3GAP1, PRKAG2, LYNX1, PNMA5, CIDEB, TLK1, ZFP42, TNFRSF9,
ZNF280A, FAT2, KCNQ1, DEPP1, SLC18A3, VAV3, CCNDBP1, KLRK1, LONRF1, LYRM9, GCK, AGER, ATP8B3, ABCB9, ANGPTL4, PNCK, CYP2F1, PRM1, UPK3BL1, RPS5, RGS3, LRCH1, CALCB, TBC1D3, POMT1,
TRAPPC3, TTPAL, MRPL42, API5, ZNF561, RTBDN, LIMS2, CASKIN2, PTGER4, PLEKHB1, FOXL1, RGS9BP, AMPH, CNTN5, UBAC1, S100A7P3, ATL3, PRDX5, CLK4, MRPL12, NANOS1, CSRP3, GNGT2, C1orf35, VEGFA,
SFMBT1, GLI4, TRIM54, NCOA3, PRL, ANKRD13B, LDLRAD4, PSTPIP1, SNAPC3, HSD11B1, ZNF689, SERPIND1, PRPF6, TNFRSF6B, PBOV1, KLC4, FAM217B, VPS37C, OPN3, COL28A1, ESRP1, ZNF629, APOBEC3A, ITGB8, SLC12A7,
TIAM2, RALGAPA2, EPB41L4A, S1PR5, SPATC1L, GRTP1, FAM131A, ANKRD20A3P, FIBCD1, SEZ6, LRRC37A3, NKAIN4, PEX11B, LSM7, SUV39H1, CACNA2D3, SLC35E1, RALA, SLC13A2, CEACAM16, NME5, AGXT, TMCC1, RCL1, TRNAU1AP,
NRDE2, HOXA10, KRABD5, LEFTY1, ALDH1L1, PXDC1, EIF2B4, HLA-F, AGO3, AXIN2, PFKP, COPS3, SLC6A2, PRKCH, PLEKHD1, CPNE1, KLHL20, ZBTB1, RTL8A, GYPE, PGS1, CD109, PDP2, SEC14L3, SLC22A12,
SCNN1D, CSF2, ITIH4, ITGA3, DGKQ, RBFOX1, MB, GAB3, PPP1R18, NGF, TPI1, ARHGEF16, HELZ, KLC2, SLC43A2, TWIST1, DTX1, CRTAC1, SNN, SLC16A10, BRME1, PCK1, ZNF100, ALG9, RAB26,
RAG1, ASGR2, AP3M1, EXD2, IL18BP, ALKBH8, UBE2Q2, SYN3, INIP, DRAXIN, TMIE, USP24, UROS, DYSF, RNF183, DDT, PCBP3, MUC5B, SLC7A10, ALG14, DCTN3, SULT1A2, CSRP1, TDRD3, MCCD1,
PTPRR, TRABD2A, NOM1, RINL, NAA30, OCIAD2, TMEM175, TMCO2, DHRS9, PABIR3, NBN, PDE6B, DARS1, WWC3, KCNIP3, CAMK2G, TBL1X, VPS28, TMC5, CAPN7, FCGBP, CD59, ZNF563, NDUFA13, THBD,
ZNF853, LRP6, CFLAR, MGAT4B, ZNF709, NOP9, SHISAL2A, PHACTR3, ALDH3B1, SPEF2, XBP1, ZNF70, FAM76A, SEMA3B, PKIG, EDN2, WSB2, CLCN2, DNASE1L1, ZNF28, CYP21A2, MSLN, FHOD1, LILRB3, PIAS2,
POU2AF3, PSG9, SLC35F2, WDR13, HSPA12B, DGKA, GIT1, PAQR4, TRIM14, DDTL, NAT8B, RTN4, H2AX, IDH3G, FBXL13, NHERF2, INPP5E, C17orf107, NUDT14, SAFB2, SMC5, PLCH2, CCS, EMC10, NR2C1,
MYLK3, MYL10, COTL1, SMYD3, PTMS, MYBL2, ADAP2, ZBTB39, TYROBP, TCEA2, GNAZ, FAM110A, CPZ, PRSS22, UBXN6, POLG2, LILRA6, SNX22, ZNF664-FAM101A, ZNF664, CDY1, TMEM132E, YWHAZ, FSD1, PCOLCE, MIR1-1HG,
EGF, NCK2, SPHKAP, PLA2G4F, SLC2A4, KCNN3, LMTK2, CABP7, S100A13, SUN2, DNPEP, SHANK2, SEMA4A, TOX3, BCL3, GPAT2, LINC01565, PSG7, TBATA, PHF11, MAP3K1, NAA15, SFPQ, BET1L, ITGB4,
INCA1, RGS10, PSAP, ANKRD44, RBBP4, WFIKKN1, CHLSN, NT5C1B, KCNMB1, DPRX, NUBP2, NOLC1, TPST1, MAB21L4, STK24, CYB5R3, AGAP9, CD1E, ARL6, C1QA, SPATA8, MMAA, LARP1B, BSND, RASGRP2,
SEL1L3, TPRKB, RNF123, CERS1, WNT8B, DGLUCY, DCT, ZNF562, HYAL3, SNRPE, SYNJ1, IL12RB1, FAM3A, AIF1L, DBNDD2, CEACAM8, ANKRD20A4P, ECI1, PLEKHG6, MIOX, CXCL12, PRPS1, MAST1, GNPTAB, YWHAG,
SLC14A1, OSBPL3, ASZ1, PTHLH, MROH1, C1orf21, NHLH2, MFAP4, LMO1, TSSK2, DEDD2, ZZEF1, SFXN3, EEIG1, BLOC1S5, OPALIN, FCGR2B, CDK9, YPEL4, IGSF11, RNF186, SSTR5, TRIM71, LTBP2, SH3KBP1,
CUZD1, CDY2B, ANKEF1, LRRC26, KRT5, DRAP1, IGSF9B, CERS4, GRB2, OSBPL5, RASGRP3, DGKH, KRTAP7-1, H2AZ1, TGFBR1, PSMA6, SACK1A, ZNF530, C1QL4, OTX1, MZB1, ESRRA, LINC00482, NRBP2, EPB41L1,
PARP10, LHCGR, RUFY4, THOC5, ZNF431, HBEGF, MMACHC, TPSG1, TDRD9, GLRB, ACTL7B, PRKAG3, INAFM1, ZNF507, MYD88, IQCF1, SAXO6, GLUL, OLIG2, PLA2G3, PLP1, GATA1, PTGIR, SSH1, HTR4,
RASSF1, PSMD10, TRIM16L, ZDHHC24, PCBP4, LZTS2, KIN, PDPK1, APOC2, FCHO1, CLDN15, PREPL, CASQ1, MYL5, TNFRSF14, ZDHHC18, LPIN3, RAB5IF, CD7, INPP4B, MMRN2, ZNF426, LCTL, TSPEAR, KANSL1,
GAL3ST2, CD8B, TP73, SLC47A1, BRCA1, TNFSF12-TNFSF13, DSG2, TEKTIP1, TIMM22, EPHA8, EPN1, PAQR3, IGFL3, GPS2, LYL1, GHDC, NADK, PIERCE1, FUT1, IL11, SLC26A6, POLD4, NAT8, C15orf62, TBXT,
CIDEA, ADK, SLC18A2, CERKL, NR1D2, MYO7B, CEND1, WBP2NL, LEMD3, SLFN12, PRRG3, EVX1, TCIRG1, OSMR, CHDH, ELF3, RPS25, EEF2K, ERO1B, DUSP8, SYNPR, ZDHHC4, PTPRH, LOC81691, AQP7,
LSR, CIZ1, LDB3, TNFAIP2, MPDU1, UPK2, SPICE1, BEAN1, MEF2A, TBX6, KRT75, STARD5, CLIC3, SPHK2, C8orf48, KCNAB2, MYO5A, SMOC1, ZNF595, MARCO, ADAMTSL2, TMEM69, DCST1, OSBPL2, NKX6-2,
TUFT1, CYTIP, NGEF, POU3F1, GBP6, FOXA2, LEF1, EVC, ZBTB7C, LGALS12, SCUBE2, TCP11L1, FLNC, ANP32E, INS, TDG, ZSWIM2, PRSS56, EYA2, CLSTN1, KCNT2, NFATC4, LINC02875, SLC34A3, PEX2,
CLEC18B, BOP1, LHX3, SDC1, CLCN6, SGK1, ATP7B, KISS1, ATP2A1, VAPA, RAPGEF3, GPX4, H4C16, IDNK, KHSRP, TRPV1, LOC402778, MFHAS1, RAMP3, CENPV, FASTK, FUOM, CRLS1, MSL3, ATP7A,
MARCHF3, ACTG1, ARV1, PANK4, BPI, LOC100132247, NEU4, PTPRB, GCFC2, NMBR, PPP1R27, ESYT1, MKI67, ESR2, ZNF300, LIF, FOXI1, PAQR5, UCHL3, TMEM62, LILRA4, KRT17, MTARC1, STRIP2, ALKBH2,
PXYLP1, C6orf118, OVGP1, NDUFB2, FBXO21, RAN, S1PR2, NDRG1, PGA5, PGR, PCYT2, ARAP1, COL18A1, MATN2, FOXJ1, ARID5A, FAM180A, STC2, C11orf52, PPARA, REPIN1, DCLRE1C, B4GALNT2, ANKFN1, SYCE1,
TARP, BNC1, RET, SALL1, TP53BP1, GAS2L3, ZP3, TSC22D3, SIL1, SNX17, CRYGN, AHNAK, POTEF, HDAC9, BNIPL, ITSN1, HPN, CDKN2C, PRKCD, SCN4A, HEBP2, MRPS15, MYLIP, CISD1, PPP1R13B,
RPLP0, MGAT5B, LAT, SLC25A13, FPGS, CRYL1, WDFY3, C12orf57, COMMD10, FAM181A, S100A9, GUCA1A, GFUS, DHFR2, ELF4, TRIM68, BMP1, GRAMD1A, RAC2, RALYL, SLC22A3, CFAP141, TTI2, AVPI1, UCP2,
TLE4, FMR1NB, PHF24, ANK1, FAM50A, PIGR, TMEM105, ALKAL2, TRAK1, LRRC45, C11orf21, KIF13B, NR6A1, ARHGAP19, JOSD2, RNF208, FCGR2C, MEIS3, IDO1, NRTN, CCR7, WNT6, CSNK1G2, TAF9, MMP3,
GDNF, SLC46A2, NR2F6, PLEKHG5, NDRG2, ZFP91, CDH16, MAPRE1, ZNF524, NUTM2G, TNKS2, ACOX3, GSE1, TEX28, PLEKHG4, SSC4D, MPI, LYSMD4, DOHH, ASIC3, NID2, LCNL1, CMIP, SAP30L, SEPTIN6,
ETS2, LTB4R2, FGF3, FAM86C1P, RASSF3, IFRD1, SAMD3, NRARP, PLEK2, LYRM4, TTC16, NICOL1, ZAP70, DNAJC5, WNT7B, PHF10, BLID, SLC35B1, PXDN, NUP62, TNXB, BRF1, PPM1G, TMUB1, CIMAP2,
WNT7A, IGFALS, KRT79, CBX3, GRIK5, NXPH4, SIM1, SULT1A3, ZNF821, SLC16A8, PNPLA2, TNFRSF25, SLC23A3, CSF3, SEC61A2, TTLL6, GAA, RAB17, SLC12A4, SLCO1C1, PFKM, AEBP1, SLC5A11, SIGIRR, MTX1,
SLC25A4, GSS, ETS1, MELK, SHISAL2B, DNAH1, IPPK, SLC9D1, DNAH2, FCN2, FGF1, AP1G1, ORAI3, CD69, FAM89B, HCFC1, AMPD2, RAD23A, TMBIM4, RUVBL1, RPS2, CYBA, STK40, TIMM44, PRDM8,
TTL, STK33, CXADR, TBC1D29P, SYT2, FAM24A, NDUFS2, HIC1, JAK1, SUPT4H1, CIAO2A, PLCD1, GALE, CST6, ARHGAP33, SEPTIN9, BHLHE23, AIFM1, SLC17A9, MYL6, LCN6, BRSK1, TMEM80, CIMIP2B, CPVL,
LTA, PLIN5, DENND4B, RHBDD3, SERTAD3, DVL1, GNG13, LCN12, GDPD3, YIF1A, PEX1, ANKRD22, SIX5, NMRK1, ZNF501, PHLDB3, GRM6, ABCG1, CARHSP1, PDCD6IP, LPAR2, TRIM62, MPL, HNRNPDL, TMEM223,
DHX58, WTAP, GDF6, RAB9A, IL37, CLSTN3, SOHLH1, RASL12, CSNK1E, NUSAP1, TMT1B, SGSH, ZNF680, SOST, ASIC5, NODAL, PTPRE, ARL16, SMS, SLC5A3, FGF8, KCNB1, PRRT4, LILRB4, PHF7,
DEFA1, TACC3, CELA3B, CCDC51, GALNT9, ZNF138, PAEP, GRIN2C, NAA80, BIRC7, KRT16, SELENBP1, RABGGTA, BAG1, DBNDD1, KCNQ4, COL7A1, SLC35D1, CBX8, PPP3CA, GPC3, PHLDB1, MARCHF8, EGFL8, CLNS1A,
CEBPE, CBX4, ARHGAP40, INF2, KIF16B, PRODH, QSOX2, PKM, LINC02694, HTRA2, POU6F1, RBKS, NPNT, GCH1, SLC17A7, PTPRT, CYP3A4, ARRB1, SORBS3, GPRASP2, MMEL1, ELP5, ZBTB47, KLK13, TMEM43,
PTPRS, PPP4R3B, WAC, GOSR1, DAAM2, CD82, WDR26, DMRT3, STRADA, SLC24A2, RTN4R, C11orf68, PPP1R35, RAB34, TEKT4, TPSB2, GTPBP4, HEATR5B, SEC14L4, TTLL12, CCNB1, ALKBH4, NECTIN2, CEP104, DPF1,
MRPL40, SAFB, RNF40, KIAA0232, LEPR, AP5M1, EMC6, ACTR3C, CNOT1, MTSS2, CDC16, FBXO44, MAN1C1, CEL, PDE4A, NAA10, ZNF491, SLC5A1, GJC2, HNF4A, NLRP9, BCAR1, BMP4, RCAN1, RRP36,
EFNA3, GET4, ZNF737, WDR35, FXYD2, CNNM4, E2F5, HSPB7, NYAP2, LINGO1, SERPINA4, PRDM16, TNS2, TSPAN32, ANKRD30B, ITPRIPL2, ARMCX6, FHAD1, VCP, TTC39B, ONECUT2, RECQL, KRT31, CCND1, CYP2W1,
PFKFB4, POLI, SLA, MAP4K2, KIF25, ANGPT4, PTGDR, SUPT16H, VWC2, TCAP, EOLA2, FAM25A, CRCP, OVCA2, ELAPOR2, SIK1, LAMA5, THRA, RBM27, ARPIN-AP3S2, HMGN4, POLR2C, EHD4, TOP1MT, IRAG1,
SLC39A7, FLI1, RIPK3, BMS1, DDC, MAPK9, HLA-DMB, IRAK1, VASP, KCNIP1, MKX, CLMB, VN1R10P, HYAL1, KRT71, AQP2, GJB1, RTP4, UBE2A, MFSD6L, DPP10, SAMD12, DMPK, BGN, FAM151A,
SLC35G5, ABR, TWF2, TAPBP, POLR1D
